Organism: Homo sapiens
Source: DGIdb

Targets (15):
- STS (steroid sulfatase): NCI
- PTPN13 (protein tyrosine phosphatase non-receptor type 13): NCI
- NTRK1 (neurotrophic receptor tyrosine kinase 1): NCI
- CYP1A1 (cytochrome P450 family 1 subfamily A member 1): NCI
- NOS1 (nitric oxide synthase 1): NCI
- TH (tyrosine hydroxylase): NCI
- HPSE (heparanase): NCI
- NRG1 (neuregulin 1): NCI
- FOLR1 (folate receptor alpha): NCI
- MAPK10 (mitogen-activated protein kinase 10): NCI
- BCAR3 (BCAR3 adaptor protein, NSP family member): NCI
- RARA (retinoic acid receptor alpha): NCI
- PIK3CG (phosphatidylinositol-4,5-bisphosphate 3-kinase catalytic subunit gamma): NCI
- SMAD3 (SMAD family member 3): NCI
- CDKN1B (cyclin dependent kinase inhibitor 1B): NCI

Compound: ANTIESTROGEN
